Organism: Bos taurus
Source: Gene Ontology annotations
Aspect: molecular function
Evidence codes: IBA biological aspect of ancestor; IEA electronic annotation; ISS sequence or structural similarity

Genes annotated directly (1):
- ALDOB: enables, IBA; IEA; ISS

GO term: fructose-1-phosphate aldolase activity
Catalysis of the reaction: beta-D-fructose-1-phosphate = D-glyceraldehyde + dihydroxyacetone phosphate.
Identifier: GO:0061609
Parent terms: is a aldehyde-lyase activity
